DNA synthesis involved in DNA repair
Aspergillus nidulans FGSC A4, Gene Ontology annotations

Synthesis of DNA that proceeds from the broken 3' single-strand DNA end and uses the homologous intact duplex as the template.

Identifier: GO:0000731
Parent terms: is a DNA biosynthetic process; part of DNA repair
Child terms with annotated genes: DNA synthesis involved in UV-damage excision repair (2)
Aspect: biological process
Evidence codes: IBA biological aspect of ancestor; IEA electronic annotation

Genes annotated directly (3):
- ANIA_02446 (putative DNA polymerase delta subunit 4): involved in, IBA; IEA
- ANIA_10755 (DNA-directed DNA polymerase alpha catalytic subunit POL1): involved in, IBA
- ANIA_05617 (ssDNA-dependent ATPase MGS1): involved in, IBA

Further genes annotated to more specific terms (2):
- ANIA_07308 (uncharacterized protein)
- ANIA_07325 (DNA-directed DNA polymerase delta POL3)
